# cellular response to zinc ion

Organism: Caenorhabditis elegans
Source: Gene Ontology annotations
Aspect: biological process
Evidence codes: IMP mutant phenotype

Any process that results in a change in state or activity of a cell (in terms of movement, secretion, enzyme production, gene expression, etc.) as a result of a zinc ion stimulus.

Genes annotated directly (4):
- cdf-1 (Cation diffusion facilitator family protein 1;Zinc transporter 1): involved in, IMP PMID:12015965
- cdf-2 (Cation efflux protein cytoplasmic domain-containing protein): involved in, IMP PMID:20148972
- sbp-1 (Processed sterol regulatory element binding protein sbp-1): involved in, IMP PMID:28710073
- sur-7 (SUppressor of activated let-60 Ras): involved in, IMP PMID:20148972; IMP PMID:28710073

Identifier: GO:0071294
Synonyms: cellular response to zinc
Parent terms: is a response to zinc ion; is a cellular response to metal ion
